# GFI1B (growth factor independent 1B transcriptional repressor) (part 2 of 2)

Organism: Homo sapiens
Source: GTRD 20.06
Method: at least one ChIP-seq meta-cluster of the factor in the promoter, -1000 to +100 bp from the transcription start site

Bound genes, continued:
JPT2 JTBP1 KANK1 KANSL3 KARS1 KASH5 KAT5 KAT7 KAT8 KATNA1 KATNIP KAZALD1 KAZALD1-DT KBTBD11-OT1 KBTBD2 KCNAB2 KCNC3 KCNIP2-AS1 KCTD13 KCTD16 KCTD2 KCTD21-AS1 KCTD5 KCTD9 KDELR2
KDM1A KDM2A KDM3A KDM3B KDM4C KDM4D KDM5C KDM7A KDM7A-DT KDM8 KHDC1 KHDRBS1 KHK KHSRP KIAA0319 KIAA0513 KIAA0586 KIF14 KIF16B KIF18A KIF1B KIF22 KIF23 KIF23-AS1 KIF2A
KIF3A KIF5B KIFAP3 KIN KLF10 KLHDC10 KLHDC3 KLHDC9 KLHL12 KLHL20 KLHL22 KLHL25 KLHL27 KLHL7 KLK10 KLK6 KLRK1-AS1 KMO KMT2C KMT5C KNL1 KPNA1 KPNA2 KPNA4 KPNA5
KPTN KRABD2 KRAS KRCC1 KRI1 KRT77 KRT8 KRTCAP2 KYAT3 LACTB2-AS1 LAMP1 LAMTOR1 LAMTOR3 LANCL2 LARP4B LARP7 LAS1L LBR LCA5L LCP2 LDAH LDHA LDHB LEF1-AS1 LEMD2
LENG8 LENG8-AS1 LEO1 LETMD1 LGMN LGR5 LHX4 LIAS LIAT1 LIG4 LILRB3 LIN37 LIN54 LINC00467 LINC00471 LINC00520 LINC00656 LINC00881 LINC00886 LINC00958 LINC01132 LINC01270 LINC01275 LINC01347 LINC01409
LINC01431 LINC01569 LINC01606 LINC01607 LINC01694 LINC01707 LINC01775 LINC01778 LINC01844 LINC01962 LINC01970 LINC02125 LINC02139 LINC02166 LINC02210 LINC02226 LINC02280 LINC02288 LINC02356 LINC02391 LINC02482 LINC02593 LINC02609 LINC02709 LINC02739
LINC02901 LINC02945 LINC02987 LINC03009 LINC03011 LINC03014 LINC03015 LINC03100 LINC03235 LINS1 LIPT2 LIPT2-AS1 LMF1 LMF2 LMNB1 LMNB1-DT LNPK LOC100287148 LOC100288637 LOC100289230 LOC100421259 LOC100507250 LOC100996437 LOC101927687 LOC101927702
LOC101928295 LOC101928796 LOC101928881 LOC101929698 LOC105370024 LOC105370532 LOC105370645 LOC105370921 LOC105371062 LOC105371083 LOC105371430 LOC105371773 LOC105372295 LOC105372430 LOC105372705 LOC105376060 LOC105377205 LOC107986277 LOC124900198 LOC124900339 LOC124900430 LOC124901405 LOC124902108 LOC124902453 LOC124903670
LOC124907725 LOC154449 LOC389602 LOC646012 LOC93429 LONP1 LPCAT2 LPIN1 LPIN2 LPXN LRATD2 LRCH3 LRIF1 LRIG2-DT LRIG3 LRIG3-DT LRP11-AS1 LRP2BP LRP3 LRPAP1 LRRC14 LRRC27 LRRC32 LRRC37A3 LRRC37A5P
LRRC46 LRRC49 LRRC58 LRRIQ3 LRWD1 LSM1 LSM14A LSM14B LSM2 LSM5 LSM6 LSM7 LSM8 LSS LTAP1 LTO1 LUC7L2 LUC7L3 LUCAT1 LY6S-AS1 LYAR LYL1 LYN LYPLA1 LYPLAL1
LYRM9 LYSET LYSMD3 LYST LZIC M1AP MACF1 MAD2L1 MAEA MAFA MAFG MAGED2 MAGI1 MAGIX MAGOH MAGOH-DT MAJIN MALAT1 MALT1 MAML3 MAN1A2 MAN1B1 MAN1B1-DT MAN1C1 MAP1LC3B
MAP1LC3B2 MAP2K1 MAP2K6 MAP2K7 MAP3K11 MAP3K12 MAP3K14 MAP3K2 MAP3K7 MAP4K1 MAP4K2 MAPK8 MAPKAP1 MAPKAPK3 MAPKAPK5 MAPKAPK5-AS1 MAPRE2 MAPT MARCHF2 MARCHF8 MARS2 MAST2 MATCAP2 MAVS MAZ
MBD1 MBD3 MBD4 MBD5 MBD6 MBLAC2 MBTD1 MCAT MCCC1 MCCC2 MCM10 MCM2 MCM3AP MCM3AP-AS1 MCM4 MCM6 MCOLN1 MCPH1 MCPH1-DT MCRIP1 MCRS1 MCTS1 MCUR1 MDH1 MDM2
MDN1 MEA1 MEAF6 MECOM MECR MED10 MED11 MED12L MED13L MED15 MED17 MED18 MED25 MED26 MED28 MED28-DT MED29 MED30 MED4 MED6 MED9 MEF2A MEGF8 MEIS1 MEMO1
MEPCE MESD METAP1D Metazoa_SRP METTL15 METTL22 METTL25 METTL2A METTL9 MEX3B MEX3C MEX3D MFAP1 MFNG MFSD11 MFSD12 MFSD8 MGA MGAT1 MGRN1 MIB1 MIB2 MICA MICAL3 MICB
MICOS13 MID1IP1 MIDN MIER1 MILIP MILR1 MIMS1 MINK1 MIPOL1 MIR1289-1 MIR1302-3 MIR130AHG MIR132 MIR1538 MIR194-1 MIR3143 MIR3153 MIR3181 MIR3202-2 MIR3678 MIR3912 MIR3928 MIR4258 MIR4428 MIR4453HG
MIR4458HG MIR4512 MIR4706 MIR4727 MIR4729 MIR4733 MIR4754 MIR4757 MIR4795 MIR5091 MIR5188 MIR5695 MIR5696 MIR5698 MIR615 MIR6759 MIR6768 MIS18A MITD1 MKNK1 MKNK2 MKRN1 MKRN2 MKS1 MLEC
MLH1 MLH3 MLLT10 MLLT3 MLST8 MLX MMADHC MMS19 MMUT MNT MOAP1 MOB3A MOCS2 MOCS2-DT MOK MON1B MORC3 MORF4L1 MORN1 MORN5 MOV10 MPC1 MPC2 MPDU1 MPDU1-AS1
MPHOSPH6 MPHOSPH9 MPRIP MPV17L2 MPZL1 MRFAP1L2 MRGBP MRM1 MRM2 MRNIP MRNIP-DT MROH1 MROH8 MRPL1 MRPL10 MRPL12 MRPL14 MRPL17 MRPL18 MRPL20 MRPL20-AS1 MRPL22 MRPL24 MRPL30 MRPL32
MRPL34 MRPL36 MRPL39 MRPL4 MRPL40 MRPL45 MRPL51 MRPL52 MRPL54 MRPL55 MRPL57 MRPS12 MRPS15 MRPS18B MRPS18C MRPS23 MRPS25 MRPS27 MRPS30 MRPS30-DT MRPS31 MRRF MRS2 MRTFA MRTFB
MS4A13 MS4A4A MSANTD2 MSANTD2-AS1 MSH2 MSH5 MSH5-SAPCD1 MSI1 MSL1 MSL2 MSL3P1 MSMO1 MST1 MTCH1 MTCH2 MTCH2P3 MTCL1 MTCO3P12 MTF2 MTFR1L MTFR2 MTG1 MTG2 MTHFD1 MTHFD1L
MTHFR MTHFSD MTMR12 MTMR14 MTMR4 MTMR9 MTNAP1 MTO1 MTPN MTRES1 MTRFR MTURN MTUS1 MTX2 MVB12A MVD MVK MXD4 MYB MYBBP1A MYC MYCBP MYCBP2 MYH15 MYL11
MYL12A MYL5 MYO19 MYO9A MYPOP MYRIP MZF1 MZT2A MZT2B N4BP1 NAA16 NAA25 NAA35 NAA38 NAA40 NAA50 NACA4P NADK NADSYN1 NAE1 NAGK NAGLU NAMPT NAMPT-AS1 NAP1L1
NAP1L4 NAPA NAPG NARF NARF-AS2 NARS2 NAT10 NAT9 NATD1 NBEAL1 NBPF1 NBR1 NBR2 NCAM1 NCAM1-AS2 NCAPD2 NCAPD3 NCAPH NCAPH2 NCBP2 NCBP2AS2 NCOA3 NCOA4 NDEL1 NDFIP2
NDFIP2-AS1 NDRG3 NDST1 NDUFA10 NDUFA11 NDUFA12 NDUFA3 NDUFA5 NDUFA6 NDUFA6-DT NDUFA8 NDUFA9 NDUFAF4 NDUFAF5 NDUFB10 NDUFB4 NDUFS6 NDUFS7 NDUFV2-AS1 NDUFV3 NEK2-DT NELFA NELFB NELFCD NEMF
NETO2 NF1 NF2 NFAT5 NFATC3 NFATC4 NFE2L2 NFIA NFIX NFKB1 NFKB2 NFU1 NFX1 NFXL1 NFYA NGLY1 NHEJ1 NICN1 NIF3L1 NIFK-AS1 NIPA1 NIPA2 NKPD1 NKTR NLGN1
NLK NLRP12 NMNAT1 NOB1 NOC4L NOL10 NOL3 NOL6 NOL7 NOLC1 NOMO1 NOMO2 NOMO3 NONO NOP16 NOP2 NOP53 NOP9 NPAT NPEPPS NPHP1 NPHP4 NPLOC4 NPM1 NPRL3
NR1D1 NR1D2 NR2C1 NR2C2AP NR2F1 NR2F1-AS1 NR2F2 NR2F2-AS1 NRDC NRF1 NRP1 NRP2 NSD2 NSFL1C NSMCE2 NSMCE3 NSUN2 NT5C2 NTAN1 NTPCR NUBP1 NUBP2 NUBPL NUCLEOLIN NUDCD2
NUDCD3 NUDT1 NUDT15 NUDT16L1 NUDT2 NUDT4 NUDT5 NUDT9 NUFIP1 NUP107 NUP133 NUP153 NUP155 NUP214 NUP43 NUP50 NUP50-DT NUP62 NUP85 NUP98 NUSAP1 NXF1 OARD1 OCIAD1 ODAD1
ODAD4 ODC1 ODR4 OGA OGDH OGFOD2 OIP5 OIP5-AS1 ONECUT1 OPA1 OR1X5P ORC6 ORMDL1 ORMDL3 OS9 OSBP OSBPL10 OSBPL1A OSCAR OSER1 OSER1-DT OTUD3 OTUD6B OTUD6B-AS1 OTUD7A
OTUD7B OTULIN OTULIN-DT OXA1L OXA1L-DT OXNAD1 OXSM P3H1 P4HA1 P4HB PABIR1 PABPC1 PABPN1 PACC1 PACRG PACRGL PACS1 PACS2 PAF1 PAFAH1B1 PAFAH1B2 PAGE5 PAGR1 PAICS PAIP2
PALB2 PAM16 PAPOLA PAPSS1 PARD6A PARD6B PARK7 PARN PARP2 PARP6 PARS2 PASK PATL1 PATL1-DT PATZ1 PAWRP1 PAX6 PAXBP1 PAXIP1 PAXIP1-DT PC PCAT19 PCBP1 PCBP1-AS1 PCCB
PCDH17 PCDH9 PCED1B PCGF1 PCGF3-AS1 PCGF6 PCIF1 PCMT1 PCMTD1 PCMTD2 PCNA PCNT PCNX3 PCOLCE PCOLCE-AS1 PCYT2 PDCD2L PDCD4 PDCD5 PDCD6 PDCD6IP PDCD7 PDCL3 PDE4A PDE8A
PDIA4 PDIA6 PDPR2P PDRG1 PDS5A PDXP PDXP-DT PDZK1 PEAK1 PELI1 PELP1 PELP1-DT PER1 PER2 PEX1 PEX10 PEX11G PEX13 PEX16 PFAS PFDN1 PFKFB4 PFKM PGAM1 PGAM5
PGAP1 PGAP2 PGAP3 PGBD4 PGLS PGLS-DT PGP PGRMC2 PGS1 PHB1 PHC2 PHC3 PHETA1 PHF1 PHF12 PHF14 PHF21B PHF23 PHF3 PHF7 PHOSPHO2 PI16 PI4K2A PI4K2B PI4KA
PIAS1 PIAS4 PICALM PIDD1 PIERCE2 PIGA PIGF PIGG PIGL PIGP PIGQ PIGV PIGX PIK3C2A PIK3C3 PIK3CA PIK3CA-DT PIK3CB PIK3R1 PIM1 PIM3 PINK1 PINX1 PIP5K1A PIPOX
PISD PITHD1 PITPNA PITPNA-AS1 PITPNB PKD2L2 PKIB PKM PKMYT1 PLA2G15 PLA2G4C PLA2G6 PLAUR PLCE1 PLD1 PLD3 PLEKHA1 PLEKHA8 PLEKHB2 PLEKHF1 PLEKHG2 PLEKHH3 PLEKHJ1 PLEKHM3 PLGRKT
PLK4 PLOD3 PLS1 PLXDC1 PMEL PMF1 PMF1-BGLAP PML PMS1 PMS2 PMS2CL PMS2P3 PMVK PNN-AS1 PNPLA6 PNPLA8 PNPT1 PNRC1 POC1A POFUT2 POFUT3 POFUT4 POGK POLA1 POLA2
POLD3 POLG POLG-DT POLG2 POLH POLN POLR1G POLR2B POLR2F POLR2H POLR2J2 POLR2J2-UPK3BL1 POLR2J3-UPK3BL2 POLR2J4 POLR3B POLR3E POLR3H POLR3K POLRMT POM121 POM121C POMGNT2 POMK POMT1 POP1
POP4 POP5 POP7 POT1 POU2F1 PPA1 PPAN PPAN-P2RY11 PPAT PPEF1 PPFIA1 PPIA PPIAP30 PPIC PPIH PPIL3 PPIL4 PPM1A PPM1D PPM1F PPM1H PPM1K PPM1K-DT PPME1 PPOX
PPP1CB PPP1R10 PPP1R11 PPP1R12A PPP1R12B PPP1R13L PPP1R15B PPP1R16B PPP1R1C PPP1R21 PPP1R3E PPP1R7 PPP2CA PPP2R1A PPP2R2A PPP2R2D PPP2R3B PPP2R5A PPP2R5B PPP2R5C PPP3R1 PPP4R1 PPP4R2 PPP4R4 PPP5C
PPP5D1P PPP6C PPP6R1 PPP6R3 PPTC7 PPWD1 PRADC1 PRDM4 PRDX5 PREB PRECSIT PRELID3B PRELID3BP5 PREPL PRICKLE1 PRIM1 PRIM2 PRKAA1 PRKAB1 PRKACA PRKAG1 PRKAR1A PRKAR2A PRKAR2A-AS1 PRKAR2B
PRKCA PRKCE PRKCH PRKDC PRKN PRKRIP1 PRMT1 PRMT2 PRMT3 PRMT5 PRMT5-DT PROSER3 PRP4K PRPF18 PRPF3 PRPF31 PRPF39 PRPF39-DT PRPF40B PRPF6 PRR14L PRRC1 PRRC2A PRRC2C PSAP
PSD PSEN1 PSENEN PSMA1 PSMA2 PSMA3 PSMA3-AS1 PSMA4 PSMA6 PSMA7 PSMB1 PSMB3 PSMB4 PSMC4 PSMD3 PSMD7 PSMD7-DT PSPC1 PSPH PSRC1 PSTK PTBP1 PTCH1 PTEN PTGES3
PTGFRN PTGR2 PTK2 PTK2B PTMA PTPN2 PTPN23 PTPN23-DT PTPN4 PTPRS PTRHD1 PTS PTTG1IP PUDP PUM2 PUM3 PURB PURG PURPL PUS10 PUS3 PUS7L PUSL1 PWP1 PWWP2A
PWWP3A PXK PXMP4 PXN-AS1 PYCR1 QKI QPCTL QRICH1 QSOX1 QTGAL QTRT2 RAB10 RAB11A RAB12 RAB14 RAB18 RAB1A RAB1B RAB23 RAB33B-AS1 RAB34 RAB35 RAB35-AS1 RAB39A RAB3D
RAB3GAP2 RAB40B RAB40C RAB4A RAB4A-AS1 RAB4B RAB5B RAB5IF RAB7A RAB8A RABEP1 RABEP2 RABGAP1 RABGEF1 RABGGTB RABIF RABL6 RAC1 RACGAP1 RAD18 RAD21 RAD23A RAD23B RAD50 RAD51AP1
RAD52 RAD54B RAD9A RAE1 RAF1 RALBP1 RALGAPB RALGDS RAN RANBP1 RANBP3 RANBP3-DT RAP2B RAPGEF6 RASGRP4 RASSF1 RASSF4 RASSF5 RASSF8-AS1 RAVER1 RB1CC1 RBAK RBAK-RBAKDN RBBP4 RBBP6
RBBP7 RBBP8 RBFA RBFOX2 RBKS RBL1 RBM12 RBM12B RBM12B-DT RBM14 RBM14-RBM4 RBM15 RBM15B RBM17 RBM18 RBM19 RBM22 RBM23 RBM39 RBM42 RBM48 RBM7 RBMX2 RBMXL1 RBPJ
RBSN RBX1 RCAN1 RCAN2 RCBTB2 RCC1 RCOR1 RDH13 RDM1 RDM1P5 RECQL4 RECQL5 RELA REPS2 RER1 RERE RETREG2 RETREG3 RETSAT REXO2 RFFL RFTN1 RFX1 RFX2 RFXANK
RFXAP RGL1 RGMB RGMB-AS1 RGS2 RGS9 RHBDD3 RHEB RHEBL1 RHOA RHOC RHPN1 RHPN1-AS1 RIDA RIOK2 RIOX2 RIPOR3 RMC1 RMDN1 RMDN3 RMI1 RMI2 RMND1 RMRP RN7SKP11
RN7SKP116 RN7SKP175 RN7SKP192 RN7SKP94 RN7SL1 RN7SL525P RN7SL75P RN7SL774P RN7SL832P RNA5SP146 RNA5SP307 RNA5SP493 RNASE4 RNF123 RNF130 RNF139 RNF139-DT RNF14 RNF141 RNF145 RNF149 RNF166 RNF185 RNF19B RNF213
RNF217 RNF227 RNF24 RNF32 RNF32-DT RNF38 RNF40 RNF44 RNF5 RNF7 RNF8 RNFT2 RNGTT RNH1 RNMT RNPS1 RNU11 RNU2-56P RNU4-59P RNU5A-1 RNU5A-8P RNU5B-1 RNU5D-1 RNU5E-1 RNU5E-4P
RNU5E-6P RNU5F-1 RNU6-1039P RNU6-316P RNU6-554P RNU6-696P RNU6-7 RNU6-842P RNU6-920P RNU6ATAC RNVU1-15 RNVU1-6 RNY3P11 ROCK1 ROCK1P1 ROPN1L RPL10 RPL10A RPL13 RPL13A RPL14 RPL18 RPL19 RPL22L1 RPL23A
RPL23AP79 RPL26L1 RPL26L1-AS1 RPL30P12 RPL32P29 RPL34 RPL34-DT RPL36 RPL37A RPL37A-DT RPL39 RPL39L RPL5 RPL5P11 RPL7AP83 RPL8 RPL9 RPLP0 RPLP1 RPLP2 RPN2 RPP14 RPP38 RPP38-DT RPPH1
RPRD2 RPS10 RPS10-NUDT3 RPS15 RPS15AP1 RPS16 RPS19BP1 RPS21 RPS21-DT RPS27P30 RPS29 RPS3A RPS5 RPS6KA5 RPS6KB1 RPS7P1 RPUSD1 RPUSD4 RRAGC RRAGC-DT RRN3P1 RRP1 RRP12 RRS1 RRS1-DT
RSL1D1 RSL24D1 RSPH3 RSRC1 RSRC2 RSRP1 RSU1 RTBDN RTCA RTF1 RTL10 RTL8A RTN3 RUMY1 RWDD1 RWDD2B RXRB RYR3 S100PBP S1PR1 SACK1A SAE1 SAFB SAFB2 SAMD11
SAMD13 SAMD5 SAMD8 SAMHD1 SAMTOR SAP18 SAP30BP SARS1 SARS2 SART1 SASS6 SAT2 SAXO3 SAXO6 SAYSD1 SBDS SBDSP1 SBF1 SBF2-AS1 SBK1 SBNO1 SC5D SCAF11 SCAMP2 SCAP
SCAPER SCARB2 SCFD2 SCG3 SCMH1 SCN9A SCO2 SCOC SDAD1P1 SDCBP SDCBP2-AS1 SDCCAG8 SDF4 SDHA SDHAF3 SDHAF4 SDHAP1 SDHAP2 SDHAP4 SDHB SDHD SDR39U1 SEC14L1 SEC14L2 SEC16A
SEC22C SEC24A SEC24C SEC24D SEC61A1 SEC61G SEC61G-DT SECISBP2 SEH1L SEL1L3 SELENBP1 SELENOI SELENOK SELENOS SELENOT SENP1 SENP2 SENP3 SENP8 SEPSECS SEPTIN10 SEPTIN2 SEPTIN7P13 SEPTIN7P2 SERAC1
SERF2 SERINC1 SERP1 SERPINH1 SERTAD2 SERTAD3 SERTAD3-AS1 SESN1 SET SETD4 SETD6 SETDB1 SEZ6L2 SF1 SF3A2 SF3B1 SF3B2 SF3B5 SFMBT1 SFPQ SFT2D1 SFXN2 SGMS1 SGO1 SGTA
SH2B1 SH3BGR SH3GL1 SH3YL1 SHBG SHC1 SHC4 SHISA5 SHMT2 SIAH1 SIKE1 SIN3B SINHCAF SIRAL1 SIRAL2 SIRT5 SIRT6 SIRT7 SIVA1 SIX5 SKA1 SKA3 SKAP2 SKIC3 SKIL
SLC12A6 SLC12A8 SLC15A3 SLC15A4 SLC16A13 SLC16A6 SLC17A2 SLC1A1 SLC1A3 SLC20A2 SLC24A1 SLC25A12 SLC25A23 SLC25A24 SLC25A3 SLC25A33 SLC25A36 SLC25A39 SLC25A51 SLC26A11 SLC27A3 SLC28A2-AS1 SLC2A11 SLC30A7 SLC33A1
SLC35A4 SLC35B3 SLC35E1 SLC35E3 SLC35F5 SLC35G1 SLC37A4 SLC38A12 SLC38A4-AS1 SLC38A6 SLC38A8 SLC39A3 SLC39A6 SLC39A7 SLC3A2 SLC41A2 SLC44A1 SLC49A4 SLC60A2 SLC60A2-DT SLC66A1 SLC66A2 SLC66A3 SLC67A2 SLC68A1
SLC6A20 SLC71A2 SLC75A1 SLC7A11 SLC7A7 SLC7A8 SLC9A3-OT1 SLC9D1 SLK SLTM SLU7 SLX4 SMAD4 SMAD5 SMAP1 SMAP2 SMARCA2 SMARCA4 SMARCA5 SMARCB1 SMARCC1 SMARCD2 SMC4 SMC5 SMC6
SMG1P3 SMG6 SMG7 SMG7-AS1 SMG8 SMG9 SMIM14 SMIM14-DT SMIM2-AS1 SMIM7 SMPD1 SMPD4 SMPD4BP SMYD3 SNAI2 SNAI3-AS1 SNAP23 SNAP29 SNAP47 SNAPC1 SNAPC5 SND1 SNHG1 SNHG10 SNHG29
SNHG3 SNHG8 SNIP1 SNORA24 SNORD118 SNORD12C SNORD25 SNORD26 SNORD27 SNORD3J SNORD45C SNORD69 SNORD84 SNRK SNRNP25 SNRNP40 SNRNP48 SNRNP70 SNRPA SNRPA1 SNRPA1-DT SNRPC SNRPD2 SNX13 SNX14
SNX15 SNX18 SNX4 SNX8 SOCS4 SOCS5 SOD2 SOS1 SOWAHC SOX5 SP2 SPACA5 SPAG7 SPAG8 SPAST SPATA1 SPATA13-AS1 SPATA20 SPATA33 SPATA4 SPATS2L SPC24 SPC25 SPDL1 SPECC1L
SPECC1L-ADORA2A SPEN SPG11 SPHK2 SPI1 SPICE1 SPIN1 SPINT2 SPIRE1 SPIRE2 SPNS1 SPOPL SPPL2B SPPL3 SPRED1 SPRING1 SPRTN SPRY4 SPRYD4 SPRYD7 SPSB3 SPTBN4 SPTLC1 SQLE SQLE-DT
SRCAP SRD5A1 SRD5A3 SRD5A3-AS1 SREBF2 SRFBP1 SRGAP2 SRP54 SRP68 SRPK1 SRPRB SRR SRRD SRRM1 SRRM5 SRSF1 SRSF10 SRSF2 SRSF5 SRSF7 SRSF9 SS18L1 SS18L2 SSB SSBP4
SSH1 SSH2 SSNA1 SSR3 SSU72 SSU72-AS1 ST3GAL5 ST6GAL1 ST7-OT4 STAG1 STAG1-DT STAG3L3 STAG3L5P STAR STARD10 STARD4 STARD6 STAT1 STAT2 STAT6 STIL STIM2 STIM2-AS1 STIP1 STK16
STK17B STK32C STK35 STK38 STK4 STK4-DT STOML1 STPG1 STRADA STRC STRN4 STT3A STT3A-AS1 STT3B STUB1 STUB1-DT STX12 STX17 STX18 STX18-AS1 STX1A STX2 STX4 STX6 STX7
STXBP3 STXBP5 STXBP5-AS1 SUB1 SUCLA2 SUCLA2-AS1 SUFU SUGP2 SULT1C2 SULT6B1 SUMF2 SUN1 SUPT3H SUPT4H1 SUPT5H SUPV3L1 SUV39H2 SVBP SWI5 SYAP1 SYCE2 SYDE2 SYF2 SYMPK SYNGR4
SYNJ2BP SYNJ2BP-COX16 SYNRG SYP SYPL1 SYS1 SYS1-DBNDD2 SYT5 SYT7 SYT8 SZRD1 TAB1 TAB3 TACC3 TADA2B TAF1 TAF12 TAF13 TAF1B TAF4 TAF4B TAF5L TAF6 TAF7 TAFA2
TAGAP-AS1 TANC1 TANGO2 TAOK2 TARS1 TASOR2 TASP1 TAT-AS1 TAX1BP3 TBC1D10A TBC1D10B TBC1D12 TBC1D17 TBC1D20 TBC1D24 TBC1D25 TBC1D31 TBC1D32 TBC1D4 TBC1D5 TBCA TBCCD1 TBK1 TBL1X TBL1XR1
TBL2 TBL3 TBP TBPL1 TC2N TCAIM TCEANC TCERG1 TCF19 TCF25 TCF7L1-IT1 TCF7L2 TCP1 TCTA TDP1 TDP2 TDRD12 TDRD7 TDRKH TDRKH-AS1 TDRP TECPR1 TELO2 TENM3 TENT4A
TENT5C TENT5C-DT TEX2 TEX264 TEX30 TF TFAM TFB1M TFB2M TFDP1 TFE3 TFG TFIP11 TFIP11-DT TFPT TFRC TGFBR3 TGIF1 TGOLN2 TGS1 THAP10 THAP11 THAP12 THAP2 THAP5
THAP7 THAP7-AS1 THAP8 THBS4-AS1 THEM6 THOC1 THOP1 THUMPD1 TIA1 TICRR TIGAR TIGD1 TIGD4 TIGD5 TIGD6 TIMM13 TIMM21 TIMM29 TIMM8B TIMM9 TIPARP TIPIN TJP3 TK2 TLCD3B
TLE3 TLK2 TLL2 TLR1 TM2D2 TM2D3 TM4SF19-AS1 TM7SF3 TM9SF2 TM9SF3 TMA7B TMC5-AS1 TMCC1 TMCC1-DT TMCC2 TMCO6 TMED3 TMED4 TMED7 TMED7-TICAM2 TMEM102 TMEM106B TMEM106C TMEM109-DT TMEM116
TMEM120A TMEM120B TMEM123 TMEM126B TMEM129 TMEM141 TMEM143 TMEM14A TMEM14B TMEM14B-DT TMEM14C TMEM161B TMEM161B-DT TMEM170B TMEM175 TMEM181 TMEM182 TMEM183A TMEM184B TMEM186 TMEM191B TMEM191C TMEM205 TMEM208 TMEM209
TMEM219 TMEM237 TMEM243 TMEM248 TMEM250 TMEM263 TMEM263-DT TMEM30A-DT TMEM38A TMEM38B TMEM39A TMEM41B TMEM43 TMEM50A TMEM63A TMEM63B TMEM65 TMEM68 TMEM69 TMEM70 TMEM87A TMEM91 TMEM97 TMF1 TMPPE
TMSB10 TMTC4 TMX1 TMX3 TNFAIP1 TNFRSF10B TNFRSF10B-AS1 TNK2 TNKS2 TNKS2-DT TNS3 TOLLIP TOLLIP-DT TOM1L2 TOMM20 TOMM34 TOMM40 TOMM7 TOP1MT TOP2A TOP3B TOP6BL TOR1AIP1 TP53BP2 TP53I3
TPCN1 TPCN2 TPGS1 TPM1 TPM4 TPP2 TPR TPRA1 TPRG1 TPRN TPT1 TPX2 TRAFD1 TRAK1 TRAM1 TRAM1L1 TRAPPC1 TRAPPC5 TRAPPC6A TRAPPC8 TRAPPC9 TRAV21 TRDD3 TREM1 TRIAP1
TRIM26 TRIM28 TRIM32 TRIM35 TRIM38 TRIM46 TRIM59 TRIM59-IFT80 TRIM68 TRIM69 TRIO TRIP10 TRIT1 TRMO TRMT1 TRMT112 TRMT13 TRMT2A TRMT44 TRMT5 TRMT61A TRMT61B TRNAU1AP TRPC4AP TRPM7
TRPV2 TSACC TSEN2 TSEN54 TSGA10 TSLIG1 TSLIG2 TSN TSPAN10 TSPAN7 TSPOAP1 TSR2 TSR3 TSSC4 TTC1 TTC12 TTC13 TTC21B TTC23 TTC28-AS1 TTC3 TTC33 TTC41P TTC9C TTLL12
TTLL4 TTLL5 TTLL9 TTPAL TUBA1B TUBB TUBB2A TUBB4B TUBB8 TUBD1 TUBG1 TUBGCP4 TUBGCP6 TULP3 TWF1 TXLNA TXNDC11 TXNDC9 TXNIP TXNL1 TXNL4A TYK2 TYSND1 TZMP1 U2AF1L4
U2AF2 U2SURP U2SURP-AS1 UACA UBA52 UBAC1 UBAC2 UBAC2-AS1 UBALD2 UBAP1L UBAP2L UBC UBE2A UBE2F UBE2F-SCLY UBE2G2 UBE2J2 UBE2K UBE2M UBE2V1 UBE4A UBE4B UBFD1 UBL5 UBN1
UBN2 UBQLN1 UBQLN1-AS1 UBR3 UBR4 UBTD1 UBTD2 UBXN11 UBXN7 UCHL3 UCK1 UFC1 UFD1 UGGT2 UHRF1 UIMC1 UNC79 UNK UNKL UNKL-AS1 UPF1 UPF2 UPP2 UQCC2 UQCC4
UQCC5 UQCC6 UQCR11 UQCRB UQCRC1 UQCRFS1-DT URB2 URI1 UROS USF1 USF2 USF3 USO1 USP10 USP14 USP16 USP17L24 USP20 USP21 USP22 USP28 USP3 USP31 USP37 USP42
USP45 USP48 USP5 USP53 UTP11 UTP18 UTP23 UTP25 UTP3 UVSSA UXS1 VAMP8 VAPA VAPB VARS2 VASP VCF1 VDAC1 VDAC3 VEGFA VGF VGLL4 VHL VIM VIM-AS1
VIRMA VIRMA-DT VMA21 VMAC VPS13A VPS13C VPS18 VPS26B VPS28 VPS33A VPS35 VPS45 VPS4B VPS50 VPS8 VRK3 VSNL1 VTI1A VTRNA1-1 VTRNA1-3 VWA7 VWA8 WAC WAPL WAPL-DT
WARS1 WAS WASHC2C WASHC2FP WASHC4 WASHC5 WASL WASL-DT WBP2 WDFY2 WDHD1 WDPCP WDR1 WDR12 WDR13 WDR18 WDR19 WDR20 WDR25 WDR26 WDR31 WDR35 WDR35-DT WDR37 WDR4
WDR43 WDR45 WDR5 WDR59 WDR5B WDR5B-DT WDR62 WDR73 WDR74 WDR89 WDSUB1 WDTC1 WEE2P1 WFDC3 WHAMM WIPF2 WIPI2 WIZ WNT5A WRN WRNIP1 WWOX WWP1 WWTR1 XPA
XPC XPO5 XPO7 XRCC1 XRCC2 XRCC3 XRCC5 XRCC6 XRN1 YARS1 YARS2 YBX1 YBX3 YEATS4 YES1 YIPF2 YIPF4 YIPF5 YJU2 YJU2B YKT6 YLPM1 YPEL3 YPEL3-DT YPEL4
YTHDF1 YTHDF3 YWHAB YWHAE YWHAH YY1AP1 Y_RNA Z82244.2 ZBED11 ZBED4 ZBED8 ZBED8L ZBTB11 ZBTB14 ZBTB17 ZBTB21 ZBTB32 ZBTB4 ZBTB40 ZBTB41 ZBTB43 ZBTB44 ZBTB44-DT ZBTB49 ZBTB7B
ZBTB9 ZC2HC1C ZC3H10 ZC3H13 ZC3H14 ZC3H15 ZC3H18 ZC3H3 ZC3H4 ZC3H8 ZC4H2 ZCCHC17 ZCCHC7 ZCCHC8 ZCWPW1 ZDHHC12 ZDHHC3 ZDHHC6 ZEB2 ZFAND2A ZFAND2A-DT ZFAND3 ZFAND5 ZFAS1 ZFAT
ZFHX4 ZFHX4-AS1 ZFP1 ZFP14 ZFP36 ZFP69B ZFP91 ZFPL1 ZFYVE16 ZFYVE21 ZFYVE26 ZFYVE27 ZFYVE28 ZGRF1 ZHX1 ZHX1-C8orf76 ZHX3 ZKSCAN2 ZMAT3 ZMIZ1 ZMIZ1-AS1 ZMPSTE24 ZMYM1 ZMYM4 ZMYM6
ZMYND19 ZMYND8 ZNF10 ZNF106 ZNF12 ZNF133 ZNF14 ZNF143 ZNF143-AS1 ZNF146 ZNF174 ZNF175 ZNF18 ZNF182 ZNF185 ZNF19 ZNF2 ZNF200 ZNF211 ZNF215 ZNF217 ZNF232 ZNF232-AS1 ZNF24 ZNF248
ZNF25 ZNF25-DT ZNF26 ZNF263 ZNF266 ZNF268 ZNF271P ZNF280B ZNF281 ZNF285 ZNF286A ZNF3 ZNF322 ZNF324 ZNF324B ZNF329 ZNF337-AS1 ZNF34 ZNF341-AS1 ZNF347 ZNF37BP ZNF383 ZNF391 ZNF395 ZNF417
ZNF428 ZNF436 ZNF436-AS1 ZNF444 ZNF446 ZNF451 ZNF473 ZNF483 ZNF484 ZNF497 ZNF503 ZNF503-AS2 ZNF510 ZNF514 ZNF518A ZNF518B ZNF524 ZNF526 ZNF527 ZNF542P ZNF543 ZNF546 ZNF548 ZNF551 ZNF554
ZNF555 ZNF559 ZNF559-ZNF177 ZNF565 ZNF567 ZNF57 ZNF575 ZNF576 ZNF579 ZNF580 ZNF583 ZNF584 ZNF607 ZNF609 ZNF624 ZNF626 ZNF627 ZNF638 ZNF652 ZNF652-AS1 ZNF653 ZNF654 ZNF655 ZNF664 ZNF668
ZNF669 ZNF684 ZNF687 ZNF692 ZNF692-DT ZNF699 ZNF706 ZNF713 ZNF717 ZNF721 ZNF726 ZNF747 ZNF747-DT ZNF77 ZNF770 ZNF776 ZNF778 ZNF778-DT ZNF784 ZNF787 ZNF79 ZNF800 ZNF81 ZNF827 ZNF83
ZNF830 ZNF84 ZNF84-DT ZNF852 ZNF860 ZNF865 ZNF891 ZNFX1 ZNHIT1 ZNRD2 ZNRF1 ZP3 ZPBP ZSCAN18 ZSCAN29 ZSCAN30 ZSCAN32 ZSCAN5A ZSCAN5A-AS1 ZSWIM4 ZWINT ZXDC ZYG11B
